Organism: Mus musculus (genes given as human orthologs)
Source: Harmonizome dataset Allen Brain Atlas Adult Mouse Brain Tissue Gene Expression Profiles
Set type: tissue
Association: gene-tissue associations by differential expression of gene across tissues
Measurement: gene expression by in situ hybridization

High expression (238):
PKMYT1, GSTM1, MTRFR, PILRB, SORD, TM7SF2, SEZ6L2, METTL21C, TGFB1I1, ZCWPW1, SAMD11, BCL10, THUMPD1, TLL1, FAM228B, HSPG2, QKI, ALOX5, ASB13, HES6, MYBPHL, ZNF18, GTSE1, HMOX1, MLANA,
TUBA3E, RNF13, TAS2R41, ADAMDEC1, PDGFRL, COQ7, PON3, SPSB2, SLC38A4, TMPRSS11A, SERINC3, CA2, ECSIT, CENPQ, ACTB, CPAP, BCAS3, DAZAP2, GLUL, TMEM17, HOXD9, SPMIP9, SMURF1, CMTM5, FA2H,
ZNF605, NHLH1, REL, KLF7, PLET1, BCL2L1, S100A16, ZNF503, CUL5, GPHB5, ANLN, PLLP, S100B, NOD2, PTCD2, EFCC1, SHCBP1, KLHL15, SLC6A9, NOC3L, BEX3, SCNN1G, ATP8B1, BIN1, IFI44L,
B3GALT4, CALHM4, BSG, CFAP107, RAB30, TCHHL1, TONSL, IMPG1, SNX27, ZSCAN29, UGCG, SLC36A4, OCM, ATP5IF1, SLC45A3, TMEM143, NAPSA, ENDOD1, GLTP, SEPTIN4, SERPINA11, NHERF2, IL22RA1, NCOA4, PRAP1,
CHPF2, PGLYRP2, PLD1, NCS1, SPNS3, POLG, STK24, PLEKHG3, SMU1, TTBK1, OMG, INHBB, SAMD3, EMILIN2, COA4, SIGMAR1, STAT1, ACTC1, WDR18, LCORL, MT-ND3, RCBTB2, PSMB1, MZT2A, ZYX,
DCTN3, STEAP4, RANBP1, ADAMTSL5, MFSD6L, DENND5A, ABCA2, FBXO32, ATP5MC3, TMPRSS12, CNIH1, ADGB, GJB1, VARS1, OSTN, COPS7A, PPCS, IL17RC, CCDC184, ARHGEF1, KGD4, TRAF5, ADAMTSL2, ATP6V1E1, FGF19,
RHOG, MSTO1, MNAT1, STK11IP, RASSF2, BPIFB1, TFPI, LOC101929327, MMACHC, NOL12, PCYT1B, GTF3C5, PLA2G4A, SOX10, RYK, TBX15, SLC25A12, PGR, NUDT7, FAM168B, FKBP3, TTC9C, MOCS3, PNPO, COPE,
PPIP5K2, KLHL32, CNOT6, MAP2K6, TAS2R7, BLMH, C1orf74, FANCD2OS, PLXNA3, EP400, GPR37, MTRR, USP33, SURF6, MAG, TSFM, APBB1, RNF115, MRPL58, EPS15L1, KIF12, BMP8A, COX14, TALDO1, UFC1,
NDRG1, PSAT1, CHCHD10, ELAVL1, TPD52L3, USP39, ABCC2, ZFP3, MYC, ABHD11, USP54, TAF13, ARHGEF6, SLC38A1, PACS2, HMOX2, RND3, SARM1, ADAM23, TRDN, SEC11C, SGSM3, GABARAP, CAPZA3, CELA1,
APLP1, KAT5, PELI3, ACADM, TRAPPC2, IRAK1, OASL, MOK, KRT40, RAP2C, JUN, TRIM8, ANO4

Low expression (332):
IL5RA, GAL3ST3, SCN3A, SLC25A38, OIP5, RAPGEF6, ARHGEF39, PCDHA7, IL17F, SYCP1, RIC1, FBXL14, GCM2, PPP1R3B, CHST9, SEPTIN12, TNFAIP3, TRIM40, ALAS2, ZNF606, ZBTB37, DKC1, E2F5, PRR15L, TNC,
QRFPR, SSTR1, PTPN2, SMARCAD1, POSTN, SLC22A1, GPR20, SWSAP1, THEMIS, STEEP1, EOMES, NRM, PAQR3, ZNF729, OR1Q1, SLC60A1, RFC5, ZNF14, CLRN1, PDK1, TVP23B, TMOD4, ZFP41, AXIN2, MYO3A,
ITGAL, PCDHGA9, CTSW, INS, CCDC17, ERO1B, PLA2G4F, MERTK, POLE, PCDHGA4, TXNL4B, TDRD6, SNAI3, ANKK1, SLC52A2, ACTRT3, STK32B, WIF1, SLMAP, RIPOR2, TMEM196, SMAD9, MGST2, TAS2R31, ZER1,
DCLRE1A, SERPINB9, CALCRL, PRKG1, AJAP1, ATP4B, C16orf96, TAAR9, TES, RELN, DSCAML1, LPCAT3, GPR149, ARHGEF7, CNBP, C3orf18, CCNC, CTRB2, SAXO2, PDGFC, TRIM38, CD3D, PRSS33, NXPE4, PCDHGA8,
TMPRSS11E, CABP2, RPS27L, SAP30BP, MOV10, OR14J1, SLC9A2, SLC46A2, ETV5, RUNX3, NPY1R, IRF5, PDXP, NUP35, GLIPR1L2, ADGRD1, FBXL3, BATF3, CTDSP1, OPN1SW, LINGO3, OSBPL11, NTSR2, THBS4, MMD,
MMRN1, GATA5, CST5, DSC3, MST1R, TAC1, TFAP2E, TBC1D20, CEP57L1, H2BW2, HECTD4, DHTKD1, PCDHGA5, SPIB, TNFRSF18, TMEM179B, NCF2, OSMR, CHRDL1, MYO15A, ADAM12, ALPK1, OR10P1, PSME2, OR4D6,
RAPGEFL1, FHIP1B, CYP8B1, RFX4, FBXO48, KMT2C, NCKAP1L, CAPN10, ZIC1, FBXO4, SCAI, PKDREJ, CLK4, LRRN2, CYBA, SH3TC2, TMEM263, PLEK, CD2AP, FRMPD2, C2CD4C, DISP3, LY6D, GUF1, UGT2A1,
ZMYM4, KCTD12, LRRC8B, CACNA1G, CCDC175, TREM1, PLEKHG1, TOB1, CCIN, PLA2G1B, STRC, IRAK1BP1, PCDHGB2, S100A8, SEC61A1, PIBF1, CIMIP5, MPP7, SNAI2, CELF3, EXOC3L4, TBC1D16, RASAL2, DDR2, PCDHA4,
ZNF226, GRIK3, RNFT1, NOP58, CNPY1, STK17B, SMARCA1, KLHL41, PLEC, SMAD2, SDC3, ERBIN, IFTAP, CD200R1L, MAN2C1, SPAG8, SLC37A1, SLC15A1, SLC2A12, BRD2, SMC1B, HPGD, TMEM121B, NYX, C11orf91,
GLMN, APOLD1, OR8I2, TENT4B, DCLRE1C, GLDC, PROS1, NDST1, NWD2, PCDHGA10, BSX, GPR146, NEMP1, LYPD5, PCDHGB4, WDR54, HNRNPLL, INTS14, TMEM212, PCDHA1, SERTAD4, SAFB, QSOX2, MATCAP1, ITGB2,
TRIM45, FGF2, BRPF3, KLF5, KRT1, ZMIZ2, DDOST, HYAL4, MMP25, USP53, UNC5D, GPR55, NWD1, CDK5R1, ARL13B, SASH1, CAMK2A, PTK2, CYRIA, OAS2, KIF4A, JADE3, TTYH1, CYP21A2, FGF5,
CAPS2, SPRN, SYT8, LDHA, ACVR2B, CRX, PRAG1, CXADR, NOC4L, ARG2, LRRD1, PCSK1, EDNRA, TNS3, ITGB8, JAG1, CASP6, RUMY1, CD6, LAS1L, SYNPR, SYT1, LRRC19, PRKCG, SBF2,
GDF1, SLC6A18, JPH2, CAMK1, RAP2B, AQP2, GPR26, SNX15, LIMD2, CHP2, CATSPERD, DOCK4, TRAF4, SERP2, DUOX1, IMP4, RIMS4, MNMIP1, ITGAE, SUN5, IRF4, AADACL4, PCDHGB3, NCF1, LUC7L2,
F11R, CDK12, CTDSP2, MMP14, C8orf76, C16orf90, COCH

Gene set: r5 basal plate
